Organism: Mus musculus
Source: miEAA, GO Annotations indirect mature

microRNAs (20):
- mmu-miR-127-3p
- mmu-miR-129-1-3p
- mmu-miR-129-2-3p
- mmu-miR-129-5p
- mmu-miR-1896
- mmu-miR-3064-5p
- mmu-miR-3085-3p
- mmu-miR-3097-3p
- mmu-miR-329-3p
- mmu-miR-335-3p
- mmu-miR-3473c
- mmu-miR-3473d
- mmu-miR-362-3p
- mmu-miR-466g
- mmu-miR-466q
- mmu-miR-5101
- mmu-miR-674-5p
- mmu-miR-717
- mmu-miR-883a-3p
- mmu-miR-883b-3p

microRNA set: Ndc80 complex (GO:0031262)
